Organism: Caenorhabditis elegans
Source: WormEnrichr library Anatomic Associations WormBase 2018
Set type: genes associated with an anatomical structure

Genes (312):
acc-1, acc-2, ace-2, ace-3, acp-2, acr-15, acr-2, acr-23, add-1, aha-1, alr-1, amx-1, ani-1, ari-1.1, arl-13, arl-6, arrd-4, asic-1, ast-1, bra-1, C03A3.3, C15C8.4, C33A12.4, cam-1, cank-26,
cct-2, cct-4, ceh-13, ceh-14, ceh-19, ceh-43, cfi-1, chdp-1, che-2, che-7, chhy-1, cho-1, clc-6, clec-38, clhm-1, cnx-1, coel-1, cog-1, coq-8, cor-1, crim-1, cst-1, cst-2, daf-1, daf-25,
daf-28, dcar-1, deg-1, deg-3, degt-1, dgn-1, dhc-3, djr-1.2, dkf-1, dkf-2, dlk-1, dmsr-1, dop-1, dop-4, dop-5, dop-6, dsh-1, dyf-11, dyf-2, dyf-3, dyn-1, eat-20, eat-4, egl-13, egl-2,
egl-36, egl-4, egl-43, egl-47, egl-5, elp-1, elpc-1, eol-1, exc-9, flp-10, flp-11, flp-12, flp-15, flp-2, flp-20, flp-22, flp-3, flp-4, flp-7, fmi-1, frpr-18, fut-1, gab-1, gcy-12, gcy-17,
gcy-25, gcy-32, gcy-33, glb-5, glp-1, glr-1, glr-2, gly-2, goa-1, gpa-1, gpa-10, gpa-13, gpa-14, gpa-15, gpa-16, gpa-2, gpa-3, gpa-6, gpa-8, gpa-9, gpc-1, gpla-1, hasp-1, hlh-14, hlh-29,
ida-1, ift-81, inx-11, inx-13, inx-19, inx-3, inx-7, inx-8, inx-9, itr-1, jbts-14, K07C11.10, kal-1, kel-8, kin-29, kqt-1, kqt-3, kvs-4, lad-2, lgc-12, lgc-37, lgc-55, lgc-57, lin-11, lin-14,
lin-17, lin-32, lin-4, lite-1, mab-21, mab-23, mab-7, mab-9, maph-9, mapk-15, max-2, mec-1, mec-10, mec-12, mec-17, mec-18, mec-19, mec-2, mec-3, mec-4, mec-6, mec-7, mig-10, mig-2, mir-124,
mir-241, mks-5, mnm-2, mps-1, mps-3, mps-4, mpz-1, mtd-1, myrf-1, ncam-1, nck-1, ncr-1, ncs-1, ncs-7, ncx-5, nekl-1, nhr-83, nid-1, nipi-3, nlp-1, nlp-13, nlp-14, nlp-69, nlp-7, nmr-1,
nob-1, nphp-1, nphp-2, nphp-4, npr-1, npr-17, npr-2, npr-4, npr-5, nssp-76, ntr-1, ntr-2, ocr-2, odr-4, odr-8, osm-10, osm-3, osm-9, pat-2, pat-4, pat-6, pax-3, pdf-1, pdf-2, pdfr-1,
pdl-1, peli-1, php-3, pkc-1, plr-1, pnc-1, poml-1, ppk-3, prde-1, ptl-1, ptrn-1, pxf-1, pxn-2, qui-1, R102.2, rab-6.1, rcan-1, rfip-1, rgs-3, rhgf-1, rhgf-2, rig-1, rig-6, riok-1, rpm-1,
sam-10, sax-7, seb-3, ser-1, ser-2, ser-3, sgk-1, shw-3, sid-3, snai-1, snet-1, snf-11, sng-1, spas-1, sra-39, sra-6, srab-12, srab-20, srb-6, srd-16, srh-18, srh-74, srp-2, str-33, svh-5,
syg-2, tax-2, tax-6, tba-1, tba-9, tbb-4, tiam-1, tmc-1, toe-2, tol-1, tor-2, trak-1, trpa-1, tub-1, txdc-9, tyra-2, ugt-50, unc-103, unc-104, unc-17, unc-3, unc-32, unc-36, unc-47, unc-53,
unc-6, unc-69, unc-7, unc-73, unc-8, unc-86, unc-9, vab-1, vab-15, Y55D5A.1, zig-5, zyg-8

Gene set: lumbar neuron(WBbt:0006802)
